Organism: Bos taurus
Source: Gene Ontology annotations
Aspect: molecular function
Evidence codes: IEA electronic annotation

Genes annotated directly (3):
- ST6GALNAC3 (ST6 N-acetylgalactosaminide alpha-2,6-sialyltransferase 3): enables, IEA
- ST6GALNAC4 (ST6 N-acetylgalactosaminide alpha-2,6-sialyltransferase 4): enables, IEA
- ST6GALNAC6 (ST6 N-acetylgalactosaminide alpha-2,6-sialyltransferase 6): enables, IEA

GO term: alpha-N-acetylneuraminyl-2,3-beta-galactosyl-1,3-N-acetyl-galactosaminide 6-alpha-sialyltransferase activity
Catalysis of the reaction: alpha-N-acetylneuraminyl-(2->3)-beta-D-galactosyl-(1->3)-N-acetyl-D-galactosaminyl-R + CMP-N-acetyl-beta-neuraminate = alpha-N-acetylneuraminyl-(2->3)-beta-D-galactosyl-(1->3)-[N-acetyl-alpha-neuraminyl-(2->6)]-N-acetyl-D-galactosaminyl-R + CMP.
Identifier: GO:0047290
Synonyms: (alpha-N-acetylneuraminyl-2,3-beta-galactosyl-1,3)-N-acetylgalactosaminide alpha-2,6-sialyltransferase activity
Parent terms: is a sialyltransferase activity
